# Abnormality of chromosome stability

Organism: Homo sapiens
Source: DisGeNET, all sources
Class: Cell or Molecular Dysfunction

Score 0.1 to 0.3 (34):
ATM, BLM, BRCA1, BRCA2, DNMT3B, ERCC4, FANCA, FANCC, FANCD2, FANCE, FANCB, FANCF, FANCG, HELLS, LIG4, NBN, RAD51, RAD51C, RMRP, TCN2, XRCC2, XRCC4, ZBTB24, MAD2L2, PMVK,
UBE2T, FANCL, RFWD3, FANCI, FANCM, PALB2, CDCA7, BRIP1, SLX4

UMLS: C4551705
